Organism: Xenopus laevis
Source: Alliance of Genome Resources disease annotations
Evidence codes: IEA electronic annotation

Associated genes (2):
- met.L (MET proto-oncogene, receptor tyrosine kinase L homeolog): implicated via orthology, IEA based on MET (Hsa)
- met.S (MET proto-oncogene, receptor tyrosine kinase S homeolog): implicated via orthology, IEA based on MET (Hsa)

Disease: autosomal recessive nonsyndromic deafness 97
An autosomal recessive nonsyndromic deafness that has material basis in mutation in the MET gene on chromosome 7q31.
Identifier: DOID:0110539
Synonyms: autosomal recessive deafness 97; AUTOSOMAL RECESSIVE NONSYNDROMIC HEARING LOSS 97; DFNB97
Parent terms: is a autosomal recessive nonsyndromic deafness
